Organism: Homo sapiens
Source: miEAA, NPInter mature

microRNAs (1):
hsa-miR-216a-3p

microRNA set: NONHSAG026857
